nuclear telomere cap complex (GO:0000783)
Mus musculus, miEAA, GO Annotations indirect mature

microRNAs (15):
mmu-miR-149-5p, mmu-miR-1933-5p, mmu-miR-3059-5p, mmu-miR-3073a-5p, mmu-miR-466d-5p, mmu-miR-466i-5p, mmu-miR-466k, mmu-miR-466l-5p, mmu-miR-470-5p, mmu-miR-499-5p, mmu-miR-679-5p, mmu-miR-686, mmu-miR-692, mmu-miR-7b-5p, mmu-miR-881-3p
